# GO0050918 positive chemotaxis

Organism: Mus musculus
Source: miEAA, miRWalk GO mature

microRNAs (14):
- mmu-miR-425-5p
- mmu-miR-340-5p
- mmu-miR-17-5p
- mmu-miR-124-3p
- mmu-miR-16-5p
- mmu-miR-93-5p
- mmu-miR-15a-5p
- mmu-miR-155-5p
- mmu-miR-362-5p
- mmu-miR-106b-5p
- mmu-miR-150-5p
- mmu-miR-31-5p
- mmu-miR-20b-5p
- mmu-miR-20a-5p
